Organism: Homo sapiens
Source: Harmonizome dataset GeneRIF Biological Term Annotations
Set type: biological term
Association: gene-biological term associations from literature-supported statements describing functions of genes
Measurement: association by literature curation

Genes (22):
- ADAM17 (ADAM metallopeptidase domain 17)
- BSG (basigin (Ok blood group))
- FOS (Fos proto-oncogene, AP-1 transcription factor subunit)
- HIF1A (hypoxia inducible factor 1 subunit alpha)
- IGF1R (insulin like growth factor 1 receptor)
- INSR (insulin receptor)
- JUN (Jun proto-oncogene, AP-1 transcription factor subunit)
- KRT7 (keratin 7)
- LCN2 (lipocalin 2)
- MIR1246 (microRNA 1246)
- NOS2 (nitric oxide synthase 2)
- RHOC (ras homolog family member C)
- RNASEL (ribonuclease L)
- SIRT1 (sirtuin 1)
- STK11 (serine/threonine kinase 11)
- TERT (telomerase reverse transcriptase)
- TGFB1 (transforming growth factor beta 1)
- TLR9 (toll like receptor 9)
- TMSB4X (thymosin beta 4 X-linked)
- UBE2C (ubiquitin conjugating enzyme E2 C)
- VEGFA (vascular endothelial growth factor A)
- ZYX (zyxin)

Gene set: siha
